GO term: coreceptor activity
Species: Canis lupus familiaris
Database: Gene Ontology annotations
Description: Combining with an extracellular or intracellular messenger, and in cooperation with a nearby primary receptor, initiating a change in cell activity.
Identifier: GO:0015026
Parent terms: is a signaling receptor activity
Aspect: molecular function
Evidence codes: IBA biological aspect of ancestor; IEA electronic annotation

Genes annotated directly (2):
- RAMP1 (receptor activity modifying protein 1): enables, IEA; IBA
- RAMP2 (receptor activity modifying protein 2): enables, IEA; IBA

Genes annotated directly: enables, IEA (31):
- CSF2RB (colony stimulating factor 2 receptor subunit beta)
- IL12RB2 (interleukin 12 receptor subunit beta 2)
- TGFBR3 (transforming growth factor beta receptor 3)
- LIFR (LIF receptor subunit alpha)
- RECK (reversion inducing cysteine rich protein with kazal motifs)
- ENG (endoglin)
- IL18RAP (interleukin 18 receptor accessory protein)
- RAMP3 (receptor activity modifying protein 3)
- CDON (cell adhesion associated, oncogene regulated)
- IL10RB (interleukin 10 receptor subunit beta)
- OSMR (oncostatin M receptor)
- LRP6 (LDL receptor related protein 6)
- IL12RB1 (interleukin 12 receptor subunit beta 1)
- CRLF2 (cytokine receptor like factor 2)
- CD80 (CD80 molecule)
- ITGAV (integrin subunit alpha V)
- IL2RG (interleukin 2 receptor subunit gamma)
- LRP5 (LDL receptor related protein 5)
- LOC111093726 (uncharacterized LOC111093726)
- ITGB8 (integrin subunit beta 8)
- LRP4 (LDL receptor related protein 4)
- LBP (lipopolysaccharide binding protein)
- ITGB6 (integrin subunit beta 6)
- IL2RB (interleukin 2 receptor subunit beta)
- CD19 (CD19 molecule)
- CD4 (CD4 molecule)
- CSPG4 (chondroitin sulfate proteoglycan 4)
- CD8B (CD8 subunit beta)
- IL1RAP (interleukin 1 receptor accessory protein)
- CXCR6 (C-X-C motif chemokine receptor 6)
- ACKR3 (atypical chemokine receptor 3)

Genes annotated directly: enables, IBA; IEA (5):
- HJV (hemojuvelin BMP co-receptor)
- NGFR (nerve growth factor receptor)
- NRADD (neurotrophin receptor associated death domain)
- RGMA (repulsive guidance molecule BMP co-receptor a)
- RGMB (repulsive guidance molecule BMP co-receptor b)
